Organism: Caenorhabditis elegans
Source: WormEnrichr library GO Biological Process 2018
Set type: genes annotated to a Gene Ontology biological process

Genes (15):
alx-1 C56A3.8 gldi-4 inpp-1 maa-1 sqst-1 sqst-2 sqst-3 sqst-4 sqst-5 unc-26 vps-11 vps-18 Y37D8A.25 ZC8.6

Gene list: endosome organization (GO:0007032)
